Phenotype: Nonprogressive encephalopathy
Species: Homo sapiens
Database: Human Phenotype Ontology gene annotations
Identifier: HP:0007030
Parent terms: is a Encephalopathy
Child terms with annotated genes: Profound static encephalopathy (2)

Genes with this phenotype in their diseases (3):
- MED23 (mediator complex subunit 23): intellectual developmental disorder, autosomal recessive 18, with or without epilepsy (OMIM:614249, 2/2)
- HSD17B10 (hydroxysteroid 17-beta dehydrogenase 10): HSD10 disease, infantile type (ORPHA:391428, occasional)
- FBLN1 (fibulin 1): FBLN1-related developmental delay-central nervous system anomaly-syndactyly syndrome (ORPHA:404451, frequent)

Further genes annotated to more specific terms (2):
PNPT1, UNC80
